Organism: Homo sapiens
Source: ChEA3, GTEx co-expression library
Content: the 300 genes whose expression follows the factor's most closely across GTEx samples

Co-expressed genes (300):
WDR55, ABT1, DPP9-AS1, ZNF800, CSTF1, EIF1AD, CLP1, TRMO, SNIP1, DHX8, PROSER1, SCYL3, GTF3C2, RTL8C, INTS5, BRMS1, ZBTB24, ZSCAN25, DDX28, BAZ1A, RAMAC, IGIP, CCDC71, LINS1, IRAK4,
RIPK1, GCC1, LINC00852, TGS1, CTDP1, ATP6V0A2, QTRT2, ZDHHC12, PPP4C, TMPPE, SCARNA12, COP1, ZNF317, NSUN2, MRFAP1, HDGFL3, CMTM6, MGME1, ZNF700, UTP15, SEMA3F-AS1, ZXDC, CNRIP1, SWSAP1, SPIN1,
AP1G1, ZNF667-AS1, PSD4, SLC30A6, ATXN2, NAIF1, YRDC, LARP6, VTI1A, CASP2, SRPK1, BCL2L12, TIRAP, ZBED4, CHFR, LRRC57, TLCD5, VCPKMT, MPPE1, CDC42BPA, HPS6, TMEM102, RFC2, RNF31, CWF19L1,
SPTY2D1, ZBTB4, WAPL, ABI2, GABPB1, CCDC92, PSMD6-AS2, MED18, XRN2, NUP50, MYCBP, CAPZA1, CNOT11, MAGI2, ZNF264, YTHDF2, ZSCAN18, ISY1, DCLK2, NFE2L3, GMEB1, C6orf47, ZNF552, CCNT1, UTP3,
GEMIN7, HDAC3, TEN1, TRIM25, PMM2, DGUOK-AS1, EID1, ZNF557, LARP4B, DDX19B, SNRPB, ZNF687, SLC9A8, TUT7, NME6, CASP8, CYB561D2, FLAD1, VPS25, USP15, KIDINS220, HABP4, DPYSL2, ARL3, BRWD3,
NOP14, ARMCX1, CDK12, NFASC, DNAL1, ZSCAN16, PPP2CB, TFIP11, EFTUD2, PCYT1A, PPP1CA, ZNF217, CASC15, DNAAF9, RNF11, LYPLA1, TRABD, FBXL2, FBXW2, ZNF598, TENT2, RAB8A, GTF2B, CCNJ, RAB6A,
LCA5, GPN2, PRPF4, KLHL18, SRP14, ARHGAP30, NLGN1, CCNK, SMCR8, ZNF586, NRBF2, LPCAT3, CLN6, NBEAL2, ARL2, LTV1, CHTF8, VMA12, TOP3A, BEX4, ATF6, ZMYND11, KIAA1755, MAP6, SERINC1,
PNMA1, RRP36, ZNF471, MYD88, SELENOW, N4BP1, APEX2, TEPSIN, NCAM1, THOC6, INE1, C14orf93, PPAN, PSME3, CASP4, OPHN1, POLR1C, PTK2, FAM66C, DKC1, NORAD, EDEM1, RNF135, MPDZ, ZDHHC15,
OXLD1, ST6GALNAC6, SPG11, MXD3, PPP5D1P, RFTN2, MEGF8, ZFP28, TP53, NRSN2, WDR74, MOCS2, HAUS8, QARS, AGAP1, ZBTB3, SPPL2A, NR2F1-AS1, NLGN2, GNL3L, CHIC1, FDXACB1, MAPK10, BEX3, SKP1,
LRRC4C, PRELID1, TYW5, TOPBP1, ARPC2, DCLRE1C, SLC67A2, ZBTB7B, NUDT22, ACTMAP, NUP43, TCEAL7, PRPF40A, RUSC2, PLEKHF2, C18orf21, DHX37, ATP11B, KIFAP3, ARID3A, RAB28, USP10, ZC3H12B, GAR1, SETDB1,
SPTBN1, AKAP8, MED6, KDM5A, ZNF408, BLOC1S3, ADGRL3, FBXO38, TMOD2, AP5B1, GP1BA, ZNF428, RINT1, ZNF582-DT, NSUN5, PEA15, AP5Z1, NCAM2, SYK, FURIN, EXO5, IL10RB, DEF6, ANKRD13A, SLC35F1,
XRN1, SNRPA1, USP3, MARS2, NDN, SRBD1, NACAD, MARK1, ZNF701, BRPF1, DDX46, WRAP53, SOBP, PTPN6, ALG6, NOL9, DTX3, UBL7-DT, PALM, SGIP1, ZNF101, CAMSAP2, WDR43, TUB, ADD1

Transcription factor: ZNF587B (zinc finger protein 587B)
